Organism: Drosophila melanogaster
Source: Alliance of Genome Resources disease annotations
Evidence codes: IEA electronic annotation

Associated genes (1):
- Pex1 (Peroxin 1): implicated via orthology, IEA based on PEX1 (Hsa)

Disease: Heimler syndrome 1
A peroxisomal biogenesis disorder that is characterized by sensorineural hearing loss, generalised enamel hypoplasia of the permanent dentition with normal primary dentition, and nail defects and has material basis in homozygous or compound heterozygous mutations in the PEX1 gene on chromosome 7q21.
Identifier: DOID:0080623
Synonyms: bilateral sensorineural hearing loss, enamel hypoplasia and nail defects; Deafness Enamel Hypoplasia Nail Defects; Hearing Loss, Sensorineural, With Enamel Hypoplasia And Nail Defects; Heimler syndrome; HMLR1; PBD1C
Parent terms: is a autosomal recessive disease; is a peroxisomal biogenesis disorder; is a sensorineural hearing loss; is a amelogenesis imperfecta; is a Malformed Nails
